Organism: Caenorhabditis elegans
Source: WormBase phenotype annotations

Genes whose perturbation gives this phenotype (166):
- 21ur-11223 (ncRNA): (allele) WBPaper00048983
- 21ur-13624: (allele) WBPaper00048983
- 21ur-14235: (allele) WBPaper00048983
- 21ur-14359: (allele) WBPaper00048983
- aak-1: (RNAi) WBPaper00044571
- aars-2: (RNAi) WBPaper00041034
- acdh-1: (allele) WBPaper00042204
- acdh-11: (allele) WBPaper00046830
- ain-2: (RNAi) WBPaper00032489
- akt-1: (allele) WBPaper00029085
- ant-1.1: (RNAi) WBPaper00032903
- arr-1: (allele) WBPaper00041568
- atf-6: (allele) WBPaper00036076
- atfs-1: (allele) WBPaper00045028; (allele) WBPaper00046902; (RNAi) WBPaper00046902
- C08A9.3: (allele) WBPaper00034661
- C45E1.5: (RNAi) WBPaper00036075
- cbp-1: (RNAi) WBPaper00035483
- cdf-2: (allele) WBPaper00040622
- ceh-39 (Homeobox protein ceh-39): (allele) WBPaper00031121
- cids-1: (allele) WBPaper00032289; (RNAi) WBPaper00032289
- cids-2: (allele) WBPaper00032289; (RNAi) WBPaper00032289; (RNAi) WBPaper00041428
- clk-1 (NADPH-dependent 3-demethoxyubiquinone 3-hydroxylase, mitochondrial): (allele) WBPaper00046786
- cox-5B: (RNAi) WBPaper00045028; (RNAi) WBPaper00050412
- cpsf-1: (RNAi) WBPaper00032289
- cpsf-4: (RNAi) WBPaper00032289
- ctl-1: (allele) WBPaper00041478
- ctl-2: (allele) WBPaper00041478
- ctl-3: (allele) WBPaper00041478
- cul-4: (RNAi) WBPaper00032980
- daf-11 (Receptor-type guanylate cyclase daf-11;guanylate cyclase): (allele) WBPaper00033456
- daf-16: (allele) WBPaper00038374; (RNAi) WBPaper00033456; (RNAi) WBPaper00027157
- daf-2: (allele) WBPaper00035483; (allele) WBPaper00040914; (allele) WBPaper00046188; 1 more
- daf-3: (allele) WBPaper00038374
- dcr-1: (allele) WBPaper00035199
- ddb-1: (RNAi) WBPaper00032980
- ddl-1 (WASH complex subunit homolog 3): (RNAi) WBPaper00040689
- ddl-2: (RNAi) WBPaper00040689
- djr-1.1: (allele) WBPaper00044740
- dpy-21: (allele) WBPaper00001011
- dpy-27: (allele) WBPaper00031121
- eef-1A.1 (Elongation factor 1-alpha): (RNAi) WBPaper00039783
- eef-1A.2: (RNAi) WBPaper00039783
- eef-1B.1: (RNAi) WBPaper00039783
- eef-1G (putative elongation factor 1-gamma): (RNAi) WBPaper00039783
- eef-2: (RNAi) WBPaper00039783
- egl-9 (Hypoxia-inducible factor prolyl hydroxylase): (allele) WBPaper00040863
- eif-1: (RNAi) WBPaper00036765; (RNAi) WBPaper00039783
- eif-1.A: (RNAi) WBPaper00039783
- eif-2Bdelta (Translation initiation factor eIF2B subunit delta): (RNAi) WBPaper00032136
- eif-6: (RNAi) WBPaper00029397
- elo-2: (RNAi) WBPaper00031804
- ergo-1: (allele) WBPaper00035199; (allele) WBPaper00035324
- eri-1: (allele) WBPaper00032049
- eri-3: (allele) WBPaper00035199
- eri-9: (allele) WBPaper00035199
- etfa-1: (RNAi) WBPaper00042204
- F17C11.14: (RNAi) WBPaper00039783
- F17C11.15: (RNAi) WBPaper00039783
- F26E4.14: (RNAi) WBPaper00045028; (RNAi) WBPaper00050412
- fah-1: (RNAi) WBPaper00036083
- fat-2: (RNAi) WBPaper00031804
- fat-6: (RNAi) WBPaper00031804
- fat-7: (RNAi) WBPaper00029195; (RNAi) WBPaper00031804
- fbxl-3: (allele) WBPaper00044740
- fem-1: (allele) WBPaper00031962
- fem-3: (allele) WBPaper00031962
- frh-1: (RNAi) WBPaper00041842
- fum-1: (RNAi) WBPaper00042204
- gas-1: (allele) WBPaper00042217
- gcst-1: (allele) WBPaper00042204
- glp-1: (allele) WBPaper00032310
- gpa-3: (allele) WBPaper00051284
- gsk-3: (RNAi) WBPaper00032980
- hda-1: (RNAi) WBPaper00025192
- hif-1: (allele) WBPaper00040550; (RNAi) WBPaper00040863; (RNAi) WBPaper00042178
- hlh-11: (allele) WBPaper00042204
- hlh-28: (RNAi) WBPaper00029063
- hlh-29 (BHLH domain-containing protein): (RNAi) WBPaper00029063
- hlh-30: (RNAi) WBPaper00042178
- hsf-1: (RNAi) WBPaper00040863
- hsp-6: (RNAi) WBPaper00035985
- hsp-60 (Chaperonin homolog Hsp-60, mitochondrial;Heat shock protein 60): (RNAi) WBPaper00035985
- ifg-1: (RNAi) WBPaper00036765; (RNAi) WBPaper00039783
- ins-7 (Insulin-like peptide 7;putative insulin-like peptide beta-type 4): (RNAi) WBPaper00042184
- ins-8: (allele) WBPaper00042184
- ints-6: (RNAi) WBPaper00032903
- ire-1: (allele) WBPaper00041065
- kin-29: (allele) WBPaper00025090
- larp-1: (allele) WBPaper00031914
- let-363: (RNAi) WBPaper00040180
- let-7: (allele) WBPaper00026761
- lin-15A: (RNAi) WBPaper00035979
- lin-35: (RNAi) WBPaper00041428
- mafr-1: (RNAi) WBPaper00046188
- mccc-1: (allele) WBPaper00042204; (RNAi) WBPaper00042204
- mce-1: (allele) WBPaper00042204
- mdh-1: (RNAi) WBPaper00042204
- mdt-15: (RNAi) WBPaper00027365
- mep-1: (RNAi) WBPaper00028985
- mes-4: (RNAi) WBPaper00038168
- metr-1: (allele) WBPaper00042204
- mmcm-1: (allele) WBPaper00042204
- mthf-1: (RNAi) WBPaper00042204
- nars-1: (RNAi) WBPaper00041034
- ncbp-1: (RNAi) WBPaper00036213
- ncbp-2: (RNAi) WBPaper00036213
- ndab-1: (RNAi) WBPaper00032903
- ndx-4: (allele) WBPaper00044630
- ned-8: (RNAi) WBPaper00031605
- nhr-64: (RNAi) WBPaper00036075
- nol-6: (allele) WBPaper00047105; (RNAi) WBPaper00035215
- nrd-1: (RNAi) WBPaper00032289
- nrde-3: (allele) WBPaper00032049
- nuo-3: (RNAi) WBPaper00032903
- nuo-6: (allele) WBPaper00042217
- oxy-4: (allele) WBPaper00033040
- pas-5: (RNAi) WBPaper00039783
- pccb-1: (allele) WBPaper00042204
- pdp-1: (allele) WBPaper00038374
- pdr-1: (allele) WBPaper00044740
- pek-1 (Eukaryotic translation initiation factor 2-alpha kinase pek-1): (allele) WBPaper00036076
- pha-4 (Defective pharyngeal development protein 4): (RNAi) WBPaper00040180
- pigb-1: (RNAi) WBPaper00036765; (RNAi) WBPaper00039783
- pink-1: (allele) WBPaper00044740
- pmt-1: (RNAi) WBPaper00038215; (RNAi) WBPaper00040386
- prg-1: (allele) WBPaper00031961
- pry-1: (allele) WBPaper00059995
- R13H8.3: (allele) WBPaper00038374
- R13H8.4: (allele) WBPaper00038374
- R13H8.5: (allele) WBPaper00038374
- R13H8.6: (allele) WBPaper00038374
- rbm-28: (RNAi) WBPaper00037676
- rle-1: (allele) WBPaper00029081
- rpn-2: (RNAi) WBPaper00039783
- rpt-4: (RNAi) WBPaper00039783
- rrf-3: (allele) WBPaper00035324
- rsp-6: (allele) WBPaper00032289
- sam-4: (RNAi) WBPaper00040689
- sams-1 (putative S-adenosylmethionine synthase 1): (allele) WBPaper00040386; (allele) WBPaper00042204; (RNAi) WBPaper00038215; 1 more
- sams-5: (allele) WBPaper00042204
- sbp-1: (RNAi) WBPaper00035503
- sdc-2: (allele) WBPaper00031121
- sel-11 (E3 ubiquitin-protein ligase hrd-1): (allele) WBPaper00030999
- sex-1: (allele) WBPaper00031121
- sex-2: (allele) WBPaper00031121
- skn-1: (RNAi) WBPaper00034757; (RNAi) WBPaper00036470; (RNAi) WBPaper00040285
- sma-3: (allele) WBPaper00025090
- sma-6: (allele) WBPaper00025090
- smg-1: (allele) WBPaper00041065
- smg-2: (allele) WBPaper00040453
- smg-6: (allele) WBPaper00041065
- smk-1: (RNAi) WBPaper00027157
- sod-3: (allele) WBPaper00034661
- spg-7: (RNAi) WBPaper00024269; (RNAi) WBPaper00035985; (RNAi) WBPaper00027723; 4 more
- sqrd-1: (allele) WBPaper00048983
- tbp-1 (TATA-box-binding protein): (RNAi) WBPaper00046188
- vhl-1 (von Hippel-Lindau tumor suppressor homolog): (allele) WBPaper00036343
- wdr-23: (RNAi) WBPaper00032980
- xpo-1: (RNAi) WBPaper00036213
- xrn-2: (RNAi) WBPaper00026761
- Y47G6A.15: (RNAi) WBPaper00045829
- Y47G6A.36: (RNAi) WBPaper00045829
- Y54G11A.22: (allele) WBPaper00041478
- Y54G11A.24: (allele) WBPaper00041478
- Y57G11C.1147: (RNAi) WBPaper00032903
- zip-2: (RNAi) WBPaper00035891

Phenotype: mRNA levels increased
Animals exhibit elevated levels of messenger RNA compared to control.
Identifier: WBPhenotype:0000136
Parent terms: is a mRNA expression variant
